paraxial mesoderm formation
Danio rerio, Gene Ontology annotations

The process that gives rise to the paraxial mesoderm. This process pertains to the initial formation of the structure from unspecified parts.

Identifier: GO:0048341
Parent terms: is a mesoderm formation; part of paraxial mesoderm morphogenesis
Child terms with annotated genes: paraxial mesodermal cell differentiation (2)
Aspect: biological process
Evidence codes: IGI genetic interaction

Genes annotated directly (1):
- tbx16l (T-box transcription factor 16, like): acts upstream of or within, IGI with ZFIN:ZDB-GENO-171117-18 PMID:28691257

Further genes annotated to more specific terms (2):
msgn1, vsx1
